transmembrane protein transporter activity
Mus musculus, Gene Ontology annotations

Enables the transfer of a protein from one side of a membrane to the other.

Identifier: GO:0008320
Synonyms: protein transmembrane transporter activity
Parent terms: is a macromolecule transmembrane transporter activity; is a protein transporter activity
Child terms with annotated genes: protein-transporting ATPase activity (1)
Aspect: molecular function
Evidence codes: IBA biological aspect of ancestor; IEA electronic annotation; IMP mutant phenotype; ISO sequence orthology; ISS sequence or structural similarity

Genes annotated directly (14):
- Timm17b (translocase of inner mitochondrial membrane 17b): contributes to, IBA | enables, IEA
- Bloc1s3 (biogenesis of lysosomal organelles complex-1, subunit 3): enables, IMP PMID:16837549
- Tomm20 (translocase of outer mitochondrial membrane 20): enables, ISS; ISO; IEA
- Tomm70a (translocase of outer mitochondrial membrane 70A): contributes to, IBA
- Abca1 (ATP-binding cassette, sub-family A member 1): enables, IMP (occurs in macrophage; part of interleukin-1 beta production; has input Il1b) PMID:29937375
- Tomm40l (translocase of outer mitochondrial membrane 40-like): enables, IEA; IBA; ISO
- Timm17a (translocase of inner mitochondrial membrane 17a): contributes to, IBA | enables, IEA
- Pex13 (peroxisomal biogenesis factor 13): enables, ISS; IEA; ISO
- Timm23 (translocase of inner mitochondrial membrane 23): enables, IEA; IBA; ISO
- Sec61g (SEC61 translocon subunit gamma): enables, IEA; IBA
- Tmed10 (transmembrane p24 trafficking protein 10): enables, ISS; IEA; ISO
- Tomm22 (translocase of outer mitochondrial membrane 22): contributes to, IBA | enables, ISO
- Tomm40 (translocase of outer mitochondrial membrane 40): enables, IEA; IBA; ISO
- Pex14 (peroxisomal biogenesis factor 14): enables, ISS; IEA; ISO

Genes annotated directly: enables, IBA (4):
- Timm22 (translocase of inner mitochondrial membrane 22)
- Sec61a2 (SEC61 translocon subunit alpha 2)
- Sec61a1 (SEC61 translocon subunit alpha 1)
- Sec62 (SEC62 homolog, preprotein translocation)
